Curated Gene Ontology annotations of one organism
Evidence codes: ISS sequence or structural similarity

mitochondrial inner membrane (cellular component, GO:0005743)
- COB (Cytochrome b): located in, ISS

Organism: Strobilurus tenacellus
